# LINC00355

Organism: Homo sapiens
Source: Enrichr library lncHUB lncRNA Co-Expression
Set type: genes whose expression correlates most with the named gene across public RNA-seq samples
Resource: https://amp.pharm.mssm.edu/lnchub/

Genes (100):
- NUP155 (nucleoporin 155)
- CENPE (centromere protein E)
- RNASEH1 (ribonuclease H1)
- BUB1 (BUB1 mitotic checkpoint serine/threonine kinase)
- GAGE12G (G antigen 12G)
- OR8G1 (olfactory receptor family 8 subfamily G member 1)
- TDG (thymine DNA glycosylase)
- TRMT6 (tRNA methyltransferase 6 non-catalytic subunit)
- MZT1 (mitotic spindle organizing protein 1)
- OR8A1 (olfactory receptor family 8 subfamily A member 1)
- POLR1B (RNA polymerase I subunit B)
- MAGEA9B (MAGE family member A9B)
- MAGEB2 (MAGE family member B2)
- SLC25A13 (solute carrier family 25 member 13)
- MAGEA4 (MAGE family member A4)
- ABCF1 (ATP binding cassette subfamily F member 1)
- ARID3A (AT-rich interaction domain 3A)
- SKP2 (S-phase kinase associated protein 2)
- AURKA (aurora kinase A)
- MAGEA3 (MAGE family member A3)
- COX7B2 (cytochrome c oxidase subunit 7B2)
- KNL1 (kinetochore scaffold 1)
- KIF14 (kinesin family member 14)
- BORA (BORA aurora kinase A activator)
- DEPDC1 (DEP domain containing 1)
- GAGE12B (G antigen 12B)
- GAGE12D (G antigen 12D)
- CUL4A (cullin 4A)
- CSAG2 (CSAG family member 2)
- SLC20A1 (solute carrier family 20 member 1)
- FANCB (FA complementation group B)
- MASTL (microtubule associated serine/threonine kinase like)
- GPR180 (G protein-coupled receptor 180)
- CCT5 (chaperonin containing TCP1 subunit 5)
- XRCC2 (X-ray repair cross complementing 2)
- LRRC69 (leucine rich repeat containing 69)
- MMS22L (MMS22 like, DNA repair protein)
- CIP2A (cellular inhibitor of PP2A)
- GAGE12F (G antigen 12F)
- CT55 (cancer/testis antigen 55)
- NAA11 (N-alpha-acetyltransferase 11, NatA catalytic subunit)
- RUMY4 (RUMY family member 4)
- RUMY3 (RUMY family member 3)
- CTAG1B (cancer/testis antigen 1B)
- CFAP20DC (CFAP20 domain containing)
- OR8G5 (olfactory receptor family 8 subfamily G member 5)
- CTAG1A (cancer/testis antigen 1A)
- GTSF1 (gametocyte specific factor 1)
- SGO1 (shugoshin 1)
- MAGEC2 (MAGE family member C2)
- DDIAS (DNA damage induced apoptosis suppressor)
- CTAG2 (cancer/testis antigen 2)
- MAGEA11 (MAGE family member A11)
- MAGEB6B (MAGE family member B6B)
- STRC (stereocilin)
- NAIF1 (nuclear apoptosis inducing factor 1)
- OR51B2 (olfactory receptor family 51 subfamily B member 2)
- GAGE1 (G antigen 1)
- MAGEA1 (MAGE family member A1)
- GAGE12C (G antigen 12C)
- TPTE (transmembrane phosphatase with tensin homology)
- GAGE2E (G antigen 2E)
- CKAP2L (cytoskeleton associated protein 2L)
- MAGEA6 (MAGE family member A6)
- POLQ (DNA polymerase theta)
- SAGE1 (sarcoma antigen 1)
- BRIX1 (biogenesis of ribosomes BRX1)
- DARS2 (aspartyl-tRNA synthetase 2, mitochondrial)
- MAGEA9 (MAGE family member A9)
- MAGEC1 (MAGE family member C1)
- MAGEA12 (MAGE family member A12)
- PCID2 (PCI domain containing 2)
- HEMGN (hemogen)
- PEDS1 (plasmanylethanolamine desaturase 1)
- GAGE13 (G antigen 13)
- IQCM (IQ motif containing M)
- DCAF8L2 (DDB1 and CUL4 associated factor 8 like 2)
- RUMY2 (RUMY family member 2)
- CENPI (centromere protein I)
- NSUN2 (NOP2/Sun RNA methyltransferase 2)
- SENP5 (SUMO specific peptidase 5)
- MAGEA2B (MAGE family member A2B)
- KIF18A (kinesin family member 18A)
- CSAG1 (chondrosarcoma associated gene 1)
- MCM8 (minichromosome maintenance 8 homologous recombination repair factor)
- PPP4R3C (protein phosphatase 4 regulatory subunit 3C)
- DDX53 (DEAD-box helicase 53)
- POU6F2 (POU class 6 homeobox 2)
- MAGEB6 (MAGE family member B6)
- FAM133A (family with sequence similarity 133 member A)
- FAM47A (family with sequence similarity 47 member A)
- ZPR1 (ZPR1 zinc finger)
- MEMO1 (mediator of cell motility 1)
- TGIF2LX (TGFB induced factor homeobox 2 like X-linked)
- INCENP (inner centromere protein)
- MAGEA10 (MAGE family member A10)
- RUMY1 (regulator of UNG2 and MKLN1 interacting yippee protein 1)
- MAGEA2 (MAGE family member A2)
- GAGE12E (G antigen 12E)
- CSAG3 (CSAG family member 3)
